Organism: Homo sapiens
Source: Harmonizome dataset GO Biological Process Annotations 2023
Set type: biological process
Association: gene-biological process associations from curated gene annotations
Measurement: association by literature curation

Genes (32):
AMPH, AP2B1, AP2M1, AP2S1, BLTP1, CANX, CDK5, DNM1, DNM2, DNM3, FCHO2, NLGN1, NLGN2, NLGN3, NLGN4X, NLGN4Y, OPHN1, PACSIN1, PIP5K1C, SNCA, SNCB, SNCG, STON1, STON2, STX1A,
SYNJ1, SYNJ2, SYT1, SYT2, SYT5, SYT8, VAMP2

Gene list: presynaptic endocytosis
Link: http://amigo.geneontology.org/amigo/term/GO_0140238
